Phenotype: decreased thyroxine level
Species: Rattus norvegicus
Database: Rat Genome Database, Mammalian Phenotype annotations
Description: less than the normal concentration of the major hormone derived from the thyroid gland; it normally affects cellular metabolism
Identifier: MP:0005471
Synonyms: decreased T4 level; decreased thyroxin level; reduced T4 level; reduced thyroxin level; reduced thyroxine level
Parent terms: is a abnormal thyroxine level; is a decreased hormone level; is a decreased amino acid level
Child terms with annotated genes: decreased circulating thyroxine level (1)

Genes whose perturbation gives this phenotype (1):
- Ctns (cystinosin, lysosomal cystine transporter): PMID:35695380

Further genes annotated to more specific terms (1):
- Tshr (thyroid stimulating hormone receptor)
